NFATC3 (nuclear factor of activated T cells 3)
Homo sapiens, ChEA3 tissue library, other lower GI

Content: genes co-expressed with the factor in samples of this tissue

Co-expressed genes (300):
NBPF1, BMS1P2, RP11-23J9.7, RP11-453E17.3, ENPP7P4, RBBP4P2, RP11-576N17.3, ENPP7P2, UBE2L2, RP11-100G15.12, AF011889.5, RP11-885B4.2, RP11-50E11.2, OR52H2P, CD99P1, CTC-250P20.2, ACKR5, AC130709.1, CHRNB2, MRPS6P2, PHB1P8, STRIP1, NBPF7P, PTCHD3P1, RP11-1223D19.2,
PARGP1, MGAM2, RP5-1059H15.1, NPM1P43, ST3GAL1P1, AC007228.8, BP-2171C21.2, SMURF2P1, PDZK1P1, FAM187B2P, HCG22, OR2A1, AC007283.4, CTXN2, MALL, RP11-141C7.2, IFNWP19, BMS1P21, RP11-83J16.3, AC093724.2, RP11-55J15.2, RP11-403I13.4, HMGN2P20, RP11-402G3.5, SEC16B,
OR5BK1P, OR8T1P, ZBTB32, CTD-2547E10.6, RP11-481L19.2, RNY4P13, TRBV11-1, PDXDC1, TRGV4, HMGN2P28, RPL23AP18, AKR1C8, NBPF5P, RP11-128B16.5, CYP4F23P, SLC6A21P, PGBD4P3, LDHAL6B, CCDC196, PPP1R2P1, LRRC77P, PKD1L3, OR52V1P, RPL23AP1, HNRNPA1P9,
SNX18P26, ENPP7P7, RP1-172N19.1, PRSS51, HNRNPA1P17, RP11-12A20.11, RP11-440I14.4, LILRP2, ZBTB45P1, IMPA1P1, GLUD1P6, NBPF4, ANTXRL, CH17-478G19.2, SLC25A24P1, RP11-15B24.5, RP11-23J9.6, GS1-600G8.4, HNRNPA1P7, SLC25A24P2, AC114737.3, AC096579.13, RP11-495P10.10, HNRNPA1P62, XKR7,
RBMY2TP, FAM74A3, FOXD3, XX-FW81066F1.2, RP13-210D15.9, PAGE5, RP11-481L19.3, RP11-756A22.7, AC025263.3, KRT89P, SPTLC1P1, CEACAM20, RP11-303G3.6, ATXN3L, HMGN2P35, TRBV27, RP11-690I21.3, RP11-495P10.9, TRGV3, RP11-84A14.6, BMS1P7, ANTXRLP1, RP11-586K12.13, OR8B1P, UOX,
RP11-15B24.3, RPSAP41, API5P2, SNX18P2, AC073464.7, MOXD2P, VENTXP6, SULT1A3, RP11-403I13.9, RPL23AP51, RP11-433C9.3, CCDC179, HCG27, HMGN2P27, BTG1P1, RP11-382B18.5, CPLX3, PTMAP4, GPR79P, ZNF705EP, AC090958.5, YTHDF3, RP11-123K3.4, HSFY2, ZNF839P1,
RP11-69H7.2, RP11-64D22.5, DEFB109B, DEFB109D, CDRT15, RP11-343C2.9, ENPP7P3, RP11-214K3.25, KDM4E, AC010642.2, OR10Y1P, CTD-2134P3.2, RP11-345F18.1, TRGV1, PFN1P3, RP11-508N22.9, RP11-141C7.5, CTC-479C5.6, RPL23AP11, RP4-614O4.11, BMS1P3, CTC-527H23.1, AP1B1P1, AP002884.2, TRBV11-3,
C5orf67, RP11-77K12.5, TMEM247, RP11-505K9.4, RP11-1281K21.2, NME2P1, HMGN2P47, CPSF1P1, RP11-146B14.1, ENPP7P8, MYH1, FUT4, CALR4P, RP5-937E21.8, MYADML2, TRGV5, PFN1P4, FMO2, RP11-454P7.3, OOSP1, SVIL2P, IDSP1, ACTN3, PFN1P9, AC213203.1,
LY6L, AC027682.1, RP11-369J21.13, NBPF6, RP11-295P9.13, KRT18P63, RP11-550I24.3, RP11-119D9.4, AC005779.2, ACSM4, CD101, AC010547.9, RBBP4P1, RBMY2EP, MT1DP, DNMT3L, TAS2R12P, RP11-212P7.1, UBE2Q2P6, RP5-875O13.7, PCBP2P1, OR5BT1P, DCP1A, AC073135.8, CICP6,
RP11-157L3.6, OR5BA1P, RP11-250H24.2, AKR1C7P, PFN1P6, TMEM238L, AP003419.11, NIPA2P1, RPS9P1, FBP2, UBE2L4, CTD-2012B7.1, PCBP2, SIGLEC6, LRRC37A15P, AC007389.1, RP11-144C15.1, RP11-236F9.2, KCNJ10, PPP1R2, AC068279.3, CDH9, SIGLEC17P, RP11-403F21.4, GOLGA8M,
AC055876.1, VPS11, RP3-465N24.5, RPS21P4, ZP3RP, RP11-474N8.9, TRGV8, RP11-262H14.11, RP11-848G14.2, FAM238A, RP11-1221G12.2, OR6E1P, PPP2R2D, PRAC2, RP11-741G21.1, OR56B4, RP11-723O4.3, IGHVII-44-2, HNRNPA3P7, SMIM35, SERPINA15P, ALPP, C3orf85, RP11-605P22.1, GS1-259H13.13,
XXBAC-BPG181B23.6, ZNF101P2, PIK3R6, RP11-6B6.3, IL36RN, CYP4F25P, PRIM2, AP005242.1, RP11-574E24.3, PTMAP3, TLX1, RP11-478C6.2, ESRRAP2, RTL1, RP11-62H7.3, FADS2B, AC092835.2, RP11-403P17.5, CDC50CP, FIGNL2, FAM25A, TRGV2, DEFB131A, AC144568.4, H3C1
